Organism: Homo sapiens
Source: ChEA3 tissue library, endocrine glands
Content: genes co-expressed with the factor in samples of this tissue

Co-expressed genes (300):
SALL4P7 CAV3 MUC7 CAPN6 APOA4 ELF5 LRRC26 ANKRD2 MYL1 FXYD3 KERA ABRA APOBEC2 SMPX ITPRID1 KLHL41 MYOZ2 XIRP1 ASB5 TCAP KLHL38 RP11-766F14.2 PPDPFL TNMD SOX10
CHRNG BEST3 LOC100421166 CILP PRR27 LMOD2 PERM1 AZGP1 DMBT1 MYPN TMPRSS11E DIPK1C SMTNL2 BPIFB2 TMPRSS5 SMR3B KRT23 CLCA1 SGCG PITX2 ACTA1 MYADML2 ROPN1 MYH8 MAB21L1
CRISP3 ASB2 PDE4D ASPN AC067940.1 SOX21 LDB3 RP11-797J4.1 BPIFA4P H3C6 MYL11 TLK1P1 HNRNPCL3 CYCSP26 LRRC53 GTF2F2P2 OR10AE3P RP11-554D15.2 CRCT1 AC003002.4 FAM74A3 SETP3 HNRNPCL4 BCRP8 TNNC2
ZNRF2P3 LONRF2P2 SUPT20HL1 CH17-124M20.1 ANKRD34C RP11-720N19.1 GNAT2 AC026954.6 AC011295.1 OR2K2 SAXO1 TGM7 H2AC10P RP11-54F2.1 FXYD1 FCF1P1 DEFA4 KLF1 SCN7A AL022578.1 TRAV10 PXT1 RP11-382B18.3 FOXA1 RP11-475E11.9
APOA5 AC005077.8 CASQ2 KLHL40 MFAP5 RP11-259G18.1 ZNF324B CERS3 LRRC14B RP11-311D14.1 RP4-614C10.1 RHCG OLFM4 RP4-791K14.2 TRBV10-3 PMS2P7 RBM14-RBM4 HDC HRCT1 SOX2 ADRB2 JPH2 RP11-336N8.3 MYOM2 RP11-343C2.10
BTBD10P2 CKM CACNG1 GSC UCP3 RP11-211G3.2 RTL1 TREHP1 RP11-573M3.3 WNT2 CSRP3 CFTR SOX3 RP11-90E9.1 RP11-578F21.1 FBXO39 SLC5A1 MYOM1 BNIP3P39 ANKRD34A KRT4 OVCH2 PADI2 RPL12P2 MB
CLC H1-3 CTD-2006C1.13 NEB H4C13 HSD11B1 RP11-3K24.3 HOXA13 H3C11 MYH7 H3-7 MYH2 TRIM80P ENPP7P2 PYGM RFESD AC003002.6 ATP6V1B1 AC004076.9 RNF39 TULP1 U91328.2 PMS2CL MYO18B KRT6B
CAPNS2 FP325317.1 H2BC20P TRAV26-2 CTD-3222D19.2 AC008694.3 MLIP LNP1 MESTP1 CDC42P1 TXLNB TFAP2B C12orf42 SUMO2P17 VN1R83P RPS6P7 ANKRD36BP1 TRAV4 SMYD1 JPH1 HMGB3P22 NKX2-3 PACSIN1 RP11-540D14.8 FAM3D
CIMAP1A SLC26A3 H2AC12 CTD-2224J9.8 AC092570.3 SPRR3 H2AC19 C2CD4B PKDREJ SDR16C5 CA3 KLF9 ZG16B AC008268.2 UGT2B28 LALBA PMS2P2 MEOX2 CALML5 MTCO1P48 ANGPTL7 ADGRF3 THBS4 RP11-195F19.5 PACSIN3
TMOD4 ZP2 CCL28 RPL7P3 H4C16 PDLIM3 LACRT LIN28AP1 GASK1A AL590762.11 C6orf58 ADCYAP1 PI16 PPP1R3A H2BC21 SEPTIN7P9 IRX1 SIX6 RP11-350D17.3 RAB4B-EGLN2 COX6A2 PCDHB6 EGFLAM CH17-270A2.2 PCARE
ADRB1 RP11-723O4.6 ATP1A2 UBTFL8 NANOGNBP2 RYR1 SLCO5A1 OBSCN DNAJB4 RBFOX1 CDH15 NPM1P24 TRIM13 RP11-383G6.4 MFSD8 EHF AC099535.4 SLU7 ZNF8-ERVK3-1 RPL3L PRPF3 CSF3 RTL3 CTD-2554C21.1 SPDEF
PPM1B SDR42E2 H3C1 APOLD1 IRAK3 PIP AC069368.3 ABCB5 ARHGAP11B H2BC8 ING1 PON3 FRY PMS2P1 ZGPAT TTN SEMA6C ATP2A1 H2BC15 RP11-268I9.1 TRAF6 ZIC4 H2BC16P EBF1 NPPC

Transcription factor: PAX7 (paired box 7)
